Organism: Homo sapiens
Source: miEAA, GO Annotations indirect mature

microRNAs (336):
hsa-let-7a-5p, hsa-let-7b-5p, hsa-let-7e-5p, hsa-miR-1-3p, hsa-miR-105-5p, hsa-miR-106a-5p, hsa-miR-106b-5p, hsa-miR-10a-5p, hsa-miR-1224-3p, hsa-miR-1226-3p, hsa-miR-1229-3p, hsa-miR-1247-3p, hsa-miR-1249-5p, hsa-miR-1251-3p, hsa-miR-125a-3p, hsa-miR-1260a, hsa-miR-1260b, hsa-miR-1269a, hsa-miR-1269b, hsa-miR-1273h-5p, hsa-miR-1286, hsa-miR-1288-3p, hsa-miR-129-1-3p, hsa-miR-129-2-3p, hsa-miR-129-5p,
hsa-miR-1301-5p, hsa-miR-1306-5p, hsa-miR-130b-3p, hsa-miR-1321, hsa-miR-140-3p, hsa-miR-141-3p, hsa-miR-142-3p, hsa-miR-142-5p, hsa-miR-143-5p, hsa-miR-1470, hsa-miR-149-3p, hsa-miR-149-5p, hsa-miR-150-5p, hsa-miR-155-5p, hsa-miR-17-5p, hsa-miR-181a-5p, hsa-miR-181b-5p, hsa-miR-181c-5p, hsa-miR-181d-5p, hsa-miR-185-5p, hsa-miR-186-3p, hsa-miR-188-3p, hsa-miR-190a-3p, hsa-miR-1913, hsa-miR-192-5p,
hsa-miR-193b-5p, hsa-miR-197-3p, hsa-miR-198, hsa-miR-19a-3p, hsa-miR-19b-3p, hsa-miR-200a-3p, hsa-miR-203b-5p, hsa-miR-20a-5p, hsa-miR-20b-5p, hsa-miR-211-3p, hsa-miR-212-5p, hsa-miR-214-5p, hsa-miR-215-5p, hsa-miR-218-5p, hsa-miR-219b-3p, hsa-miR-22-3p, hsa-miR-24-3p, hsa-miR-25-5p, hsa-miR-2861, hsa-miR-302a-3p, hsa-miR-302b-3p, hsa-miR-302c-3p, hsa-miR-302d-3p, hsa-miR-302e, hsa-miR-302f,
hsa-miR-30a-5p, hsa-miR-30b-3p, hsa-miR-30c-1-3p, hsa-miR-30c-2-3p, hsa-miR-30c-5p, hsa-miR-3120-3p, hsa-miR-3122, hsa-miR-3127-5p, hsa-miR-3133, hsa-miR-3136-5p, hsa-miR-3140-5p, hsa-miR-3148, hsa-miR-3160-3p, hsa-miR-3160-5p, hsa-miR-3170, hsa-miR-3173-3p, hsa-miR-3177-5p, hsa-miR-3180-5p, hsa-miR-3187-3p, hsa-miR-3188, hsa-miR-3189-5p, hsa-miR-3190-3p, hsa-miR-323b-5p, hsa-miR-324-3p, hsa-miR-324-5p,
hsa-miR-328-3p, hsa-miR-331-3p, hsa-miR-335-5p, hsa-miR-340-5p, hsa-miR-34a-5p, hsa-miR-3606-5p, hsa-miR-3609, hsa-miR-3659, hsa-miR-3661, hsa-miR-3663-5p, hsa-miR-3667-3p, hsa-miR-3671, hsa-miR-3672, hsa-miR-3689a-3p, hsa-miR-3689b-3p, hsa-miR-3689c, hsa-miR-3690, hsa-miR-3692-3p, hsa-miR-372-3p, hsa-miR-373-3p, hsa-miR-378a-5p, hsa-miR-3908, hsa-miR-3913-5p, hsa-miR-3934-5p, hsa-miR-3936,
hsa-miR-3942-5p, hsa-miR-3944-5p, hsa-miR-410-5p, hsa-miR-411-5p, hsa-miR-421, hsa-miR-424-3p, hsa-miR-4262, hsa-miR-4267, hsa-miR-4270, hsa-miR-4280, hsa-miR-4284, hsa-miR-4300, hsa-miR-4306, hsa-miR-4327, hsa-miR-4426, hsa-miR-4433a-3p, hsa-miR-4433b-3p, hsa-miR-4435, hsa-miR-4439, hsa-miR-4441, hsa-miR-4448, hsa-miR-4466, hsa-miR-4468, hsa-miR-4487, hsa-miR-4502,
hsa-miR-450a-1-3p, hsa-miR-4511, hsa-miR-4513, hsa-miR-4515, hsa-miR-4520-3p, hsa-miR-4524a-3p, hsa-miR-4535, hsa-miR-455-3p, hsa-miR-4637, hsa-miR-4638-3p, hsa-miR-4644, hsa-miR-4647, hsa-miR-4658, hsa-miR-4660, hsa-miR-4662a-3p, hsa-miR-4662b, hsa-miR-4667-3p, hsa-miR-4668-3p, hsa-miR-4668-5p, hsa-miR-4685-5p, hsa-miR-4691-5p, hsa-miR-4695-3p, hsa-miR-4695-5p, hsa-miR-4699-5p, hsa-miR-4701-5p,
hsa-miR-4703-5p, hsa-miR-4707-5p, hsa-miR-4709-5p, hsa-miR-4712-3p, hsa-miR-4722-5p, hsa-miR-4728-5p, hsa-miR-4733-3p, hsa-miR-4733-5p, hsa-miR-4739, hsa-miR-4740-5p, hsa-miR-4746-3p, hsa-miR-4755-3p, hsa-miR-4756-5p, hsa-miR-4757-5p, hsa-miR-4758-3p, hsa-miR-4766-3p, hsa-miR-4768-3p, hsa-miR-4772-3p, hsa-miR-4776-5p, hsa-miR-4778-3p, hsa-miR-4796-3p, hsa-miR-4797-5p, hsa-miR-484, hsa-miR-493-5p, hsa-miR-494-5p,
hsa-miR-499b-5p, hsa-miR-5004-5p, hsa-miR-5007-5p, hsa-miR-505-3p, hsa-miR-511-5p, hsa-miR-519d-3p, hsa-miR-520a-3p, hsa-miR-520a-5p, hsa-miR-520b-3p, hsa-miR-520c-3p, hsa-miR-520d-3p, hsa-miR-520e-3p, hsa-miR-520g-3p, hsa-miR-520h, hsa-miR-525-5p, hsa-miR-526b-3p, hsa-miR-544a, hsa-miR-548ah-5p, hsa-miR-548c-3p, hsa-miR-548s, hsa-miR-548v, hsa-miR-551b-5p, hsa-miR-558, hsa-miR-5584-5p, hsa-miR-5587-3p,
hsa-miR-5590-3p, hsa-miR-5591-5p, hsa-miR-5680, hsa-miR-5691, hsa-miR-5699-5p, hsa-miR-574-5p, hsa-miR-583, hsa-miR-588, hsa-miR-605-5p, hsa-miR-606, hsa-miR-607, hsa-miR-6071, hsa-miR-6079, hsa-miR-610, hsa-miR-6165, hsa-miR-625-3p, hsa-miR-631, hsa-miR-634, hsa-miR-640, hsa-miR-642a-5p, hsa-miR-645, hsa-miR-646, hsa-miR-6499-3p, hsa-miR-6501-3p, hsa-miR-6502-5p,
hsa-miR-6505-3p, hsa-miR-6513-5p, hsa-miR-6516-5p, hsa-miR-658, hsa-miR-660-3p, hsa-miR-665, hsa-miR-671-3p, hsa-miR-6718-5p, hsa-miR-6726-5p, hsa-miR-6730-5p, hsa-miR-6731-5p, hsa-miR-6734-3p, hsa-miR-6736-3p, hsa-miR-6740-5p, hsa-miR-6744-3p, hsa-miR-6748-3p, hsa-miR-675-5p, hsa-miR-6752-3p, hsa-miR-6754-5p, hsa-miR-6758-5p, hsa-miR-6760-5p, hsa-miR-6763-3p, hsa-miR-6778-3p, hsa-miR-6779-5p, hsa-miR-6780a-5p,
hsa-miR-6785-5p, hsa-miR-6787-3p, hsa-miR-6788-5p, hsa-miR-6790-3p, hsa-miR-6790-5p, hsa-miR-6792-3p, hsa-miR-6793-3p, hsa-miR-6797-5p, hsa-miR-6799-5p, hsa-miR-6801-3p, hsa-miR-6805-3p, hsa-miR-6810-3p, hsa-miR-6811-3p, hsa-miR-6813-3p, hsa-miR-6821-3p, hsa-miR-6828-3p, hsa-miR-6832-5p, hsa-miR-6833-5p, hsa-miR-6837-5p, hsa-miR-6840-3p, hsa-miR-6843-3p, hsa-miR-6848-3p, hsa-miR-6855-3p, hsa-miR-6855-5p, hsa-miR-6856-5p,
hsa-miR-6857-3p, hsa-miR-6864-3p, hsa-miR-6865-3p, hsa-miR-6875-3p, hsa-miR-6878-3p, hsa-miR-6879-3p, hsa-miR-6882-3p, hsa-miR-6883-5p, hsa-miR-6884-3p, hsa-miR-6885-3p, hsa-miR-6890-3p, hsa-miR-6890-5p, hsa-miR-6891-5p, hsa-miR-7106-5p, hsa-miR-711, hsa-miR-7113-5p, hsa-miR-7114-5p, hsa-miR-7154-3p, hsa-miR-764, hsa-miR-7845-5p, hsa-miR-7853-5p, hsa-miR-7977, hsa-miR-8055, hsa-miR-8057, hsa-miR-8078,
hsa-miR-8085, hsa-miR-873-5p, hsa-miR-887-5p, hsa-miR-9-5p, hsa-miR-920, hsa-miR-924, hsa-miR-92a-3p, hsa-miR-93-5p, hsa-miR-944, hsa-miR-95-5p, hsa-miR-98-5p

microRNA set: unsaturated fatty acid biosynthetic process (GO:0006636)
